# IL1F10

Organism: Homo sapiens
Source: miEAA, miRTarBase mature

microRNAs (13):
- hsa-miR-204-5p
- hsa-miR-211-5p
- hsa-miR-212-5p
- hsa-miR-3119
- hsa-miR-3150b-3p
- hsa-miR-3692-3p
- hsa-miR-4755-5p
- hsa-miR-4780
- hsa-miR-4784
- hsa-miR-5006-3p
- hsa-miR-623
- hsa-miR-642b-5p
- hsa-miR-6780b-3p
